Gene list: NCIH1299 LUNG
Species: Homo sapiens
Database: Enrichr library Cancer Cell Line Encyclopedia
Set type: genes highly expressed in a cancer cell line relative to other lines
Resource: https://portals.broadinstitute.org/ccle/home

Genes (62):
- ALG10B (ALG10 alpha-1,2-glucosyltransferase B)
- C1QTNF12 (C1q and TNF related 12)
- C20orf96 (chromosome 20 open reading frame 96)
- C5orf58 (chromosome 5 open reading frame 58)
- CBLN2 (cerebellin 2 precursor)
- CDO1 (cysteine dioxygenase type 1)
- CFAP418 (cilia and flagella associated protein 418)
- CFAP70 (cilia and flagella associated protein 70)
- COX7B2 (cytochrome c oxidase subunit 7B2)
- CPM (carboxypeptidase M)
- CPNE7 (copine 7)
- CRH (corticotropin releasing hormone)
- CTCFL (CCCTC-binding factor like)
- DPEP3 (dipeptidase 3)
- FAM194C (family with sequence similarity 194 member C)
- FAM9C (family with sequence similarity 9 member C)
- FBXO27 (F-box protein 27)
- FTCD (formimidoyltransferase cyclodeaminase)
- GAB4 (GRB2 associated binding protein family member 4)
- GABRA4 (gamma-aminobutyric acid type A receptor subunit alpha4)
- GBX2 (gastrulation brain homeobox 2)
- GGN (gametogenetin)
- HBQ1 (hemoglobin subunit theta 1)
- HORMAD1 (HORMA domain containing 1)
- HTR3C (5-hydroxytryptamine receptor 3C)
- HTR7P1 (5-hydroxytryptamine receptor 7 pseudogene 1)
- IHO1 (interactor of HORMAD1 1)
- LINC00293 (long independently transcribed non-coding RNA 293)
- LOC100506797
- LOC100507160
- LOC100507462
- LOC285548
- LOC339975 (uncharacterized LOC339975)
- LOC387895
- LOC642924
- LOC645321
- LVRN (laeverin)
- LYG2 (lysozyme g2)
- M1AP (meiosis 1 associated protein)
- MAGEA4 (MAGE family member A4)
- MAPKAP1 (MAPK associated protein 1)
- MEIOB (meiosis specific with OB-fold)
- NTSR1 (neurotensin receptor 1)
- ODAD3 (outer dynein arm docking complex subunit 3)
- OOSP2 (oocyte secreted protein 2)
- OR3A2 (olfactory receptor family 3 subfamily A member 2)
- PASD1 (PAS domain containing repressor 1)
- PCDHB6 (protocadherin beta 6)
- PP12613 (uncharacterized LOC100192379)
- RASL10A (RAS like family 10 member A)
- SMG9 (SMG9 nonsense mediated mRNA decay factor)
- STAG3 (STAG3 cohesin complex component)
- STGC3
- SYCE1 (synaptonemal complex central element protein 1)
- TAF1L (TATA-box binding protein associated factor 1 like)
- TBX18 (T-box transcription factor 18)
- TDRD9 (tudor domain containing 9)
- TKTL1 (transketolase like 1)
- TMEM88 (transmembrane protein 88)
- UPP2 (uridine phosphorylase 2)
- YBX2 (Y-box binding protein 2)
- ZNF781 (zinc finger protein 781 (pseudogene))
